Organism: Homo sapiens
Source: Gene Ontology annotations
Aspect: molecular function
Evidence codes: IBA biological aspect of ancestor; IEA electronic annotation; IGI genetic interaction

Genes annotated directly (2):
- ALG12: enables, IBA
- PIGV (phosphatidylinositol glycan anchor biosynthesis class V): enables, IGI with UniProtKB:P38211 PMID:15720390; IEA

Further genes annotated to more specific terms (1):
- ALG2

GO term: alpha-1,6-mannosyltransferase activity
Catalysis of the transfer of a mannose residue to an oligosaccharide, forming an alpha-(1->6) linkage.
Identifier: GO:0000009
Synonyms: 1,6-alpha-mannosyltransferase activity
Parent terms: is a mannosyltransferase activity
Child terms with annotated genes: dol-P-Man:Man(7)GlcNAc(2)-PP-Dol alpha-1,6-mannosyltransferase activity (1); GDP-Man:Man(2)GlcNAc(2)-PP-Dol alpha-1,6-mannosyltransferase activity (1); dol-P-Man:Man(1)GlcN-acyl-PI alpha-1,6-mannosyltransferase activity (1)
